Set: stratum granulosum cerebelli
Species: Homo sapiens
Database: Harmonizome dataset TISSUES Text-mining Tissue Protein Expression Evidence Scores
Description: The deepest of the three layers of the cortex; it contains large numbers of granule cells, the dendrites of which synapse with incoming mossy fibres in cerebellar glomeruli. (BRENDA Tissue and Enzyme Source Ontology, BTO_0004425)
Set type: tissue
Association: protein-tissue associations from automated text-mining of biomedical literature
Measurement: association by text-mining

Genes (17):
- MFSD8 (major facilitator superfamily domain containing 8)
- FLRT3 (fibronectin leucine rich transmembrane protein 3)
- TSGA10 (testis specific 10)
- ATRN (attractin)
- PTBP2 (polypyrimidine tract binding protein 2)
- MRPL49 (mitochondrial ribosomal protein L49)
- PRNP (prion protein (Kanno blood group))
- SLC16A7 (solute carrier family 16 member 7)
- CYBB (cytochrome b-245 beta chain)
- PTBP1 (polypyrimidine tract binding protein 1)
- HAND2 (heart and neural crest derivatives expressed 2)
- NEUROD1 (neuronal differentiation 1)
- VCAN (versican)
- ANPEP (alanyl aminopeptidase, membrane)
- MME (membrane metalloendopeptidase)
- CD276 (CD276 molecule)
- ADA (adenosine deaminase)
